# spliceosomal complex (GO:0005681)

Organism: Caenorhabditis elegans
Source: WormEnrichr library GO Cellular Component AutoRIF Predicted zscore
Set type: genes predicted for the term from their co-expression with genes already linked to it

Genes (200):
jhdm-1, mog-1, cdc-5L, taf-3, hcp-6, C50F2.2, swsn-7, brf-1, cec-4, inx-3, plk-1, ctr-9, Y116A8C.9, tim-1, bmk-1, dcr-1, mcm-10, swsn-4, knl-2, C34C12.2, F12F6.1, isw-1, sop-3, attf-2, hasp-1,
zen-4, pqe-1, mat-3, ndc-80, hrpu-2, tba-1, nucl-1, aspm-1, stip-1, ppm-1.G, adr-1, ama-1, ZK632.2, cpsf-1, F59E12.9, npp-21, glel-1, mcm-3, swsn-9, lex-1, nfi-1, dpy-26, hcp-1, mes-4, phf-10,
hsr-9, athp-2, let-418, snrp-200, pop-1, ppm-1.D, gon-4, apr-1, hmg-4, athp-1, orc-3, penr-1, sdc-1, Y48G1C.8, dpy-28, C35E7.5, atm-1, rnp-6, apc-17, pig-1, smk-1, lin-53, ccar-1, scc-3, ergo-1,
ccep-97, hcf-1, unc-40, F54B3.1, npp-8, efl-1, ced-9, sftb-1, T24G10.2, mcm-4, lin-13, rha-1, sas-1, spt-5, pcmd-1, T19H12.2, mcd-1, mtr-4, hrpf-2, lin-65, tam-1, taf-1, srrt-1, skp-1, kle-2,
F33H2.3, Y105E8A.21, spt-16, smc-4, pfs-2, rgr-1, top-2, tlk-1, swsn-2.2, thoc-2, mel-28, cec-5, prp-3, teg-4, bltp-2, ani-1, mcm-2, scc-1, rsa-2, smgl-2, C01G6.3, rif-1.1, phf-15, hrpr-1, pola-1,
cbp-1, hel-1, set-21, gei-6, smc-3, unc-71, chd-1, Y77E11A.7, snpc-4, emb-5, npp-3, rfc-1, cyk-4, div-1, bub-3, rad-50, rig-4, K09E9.3, Y45G5AM.7, nop-1, icp-1, set-2, rad-54.L2, lin-35, acin-1,
capg-1, him-1, tra-2, sna-2, smrd-1, dnj-11, rtfo-1, citk-1, lem-4, lin-15B, ctf-4, lin-38, nrd-1, spdl-1, apc-1, chd-3, trr-1, dsh-2, mcm-7, evl-14, F44E2.7, cdl-1, spat-3, sas-7, sin-3,
C47E8.4, top-1, ulp-2, fcd-2, cec-8, syf-3, wapl-1, F53H1.4, cdh-4, pole-1, ssl-1, ubr-5, mbtr-1, lsd-1, prp-8, citk-2, clsp-1, pbrm-1, spr-5, lin-5, npp-10, arid-1, sas-6, ada-2, F44F1.6
